# Amrinone

Organism: Homo sapiens
Source: Enrichr library DSigDB
Set type: genes related to a drug: targets, kinase assay hits, perturbation signatures and literature links
Resource: http://tanlab.ucdenver.edu/DSigDB/DSigDBv1.0/

Genes (29):
- ABHD5 (abhydrolase domain containing 5, lysophosphatidic acid acyltransferase)
- ALDH1A1 (aldehyde dehydrogenase 1 family member A1)
- ALOX15 (arachidonate 15-lipoxygenase)
- CYP1A2 (cytochrome P450 family 1 subfamily A member 2)
- CYP2C19 (cytochrome P450 family 2 subfamily C member 19)
- CYP3A4 (cytochrome P450 family 3 subfamily A member 4)
- DLD (dihydrolipoamide dehydrogenase)
- EHMT2 (euchromatic histone lysine methyltransferase 2)
- GAPDH (glyceraldehyde-3-phosphate dehydrogenase)
- GSTO1 (glutathione S-transferase omega 1)
- HIF1A (hypoxia inducible factor 1 subunit alpha)
- HSD17B10 (hydroxysteroid 17-beta dehydrogenase 10)
- KDM4E (lysine demethylase 4E)
- MAPT (microtubule associated protein tau)
- MPI (mannose phosphate isomerase)
- PDE3A (phosphodiesterase 3A)
- PDE3B (phosphodiesterase 3B)
- PIP4K2A (phosphatidylinositol-5-phosphate 4-kinase type 2 alpha)
- PLIN1 (perilipin 1)
- PLIN5 (perilipin 5)
- PLK1 (polo like kinase 1)
- POLI (DNA polymerase iota)
- PRMT1 (protein arginine methyltransferase 1)
- S100A4 (S100 calcium binding protein A4)
- TDP1 (tyrosyl-DNA phosphodiesterase 1)
- THRB (thyroid hormone receptor beta)
- USP1 (ubiquitin specific peptidase 1)
- VCP (valosin containing protein)
- VDR (vitamin D receptor)
